Organism: Homo sapiens
Source: Probes & Drugs

Targets (5):
- PDE4A (phosphodiesterase 4A): inhibitor; biochemical pActivity 7.0; cellular pActivity 7.76; drug target
- PDE4B (phosphodiesterase 4B): inhibitor; biochemical pActivity 7.0; cellular pActivity 7.76; drug target
- PDE4C (phosphodiesterase 4C): inhibitor; biochemical pActivity 7.0; cellular pActivity 7.76; drug target
- PDE4D (phosphodiesterase 4D): inhibitor; biochemical pActivity 7.0; cellular pActivity 7.76; drug target
- PDEB1: biochemical pActivity 4.8

Compound: cilomilast
